ethanolamine transmembrane transporter activity
Bos taurus, Gene Ontology annotations

Enables the transfer of ethanolamine from one side of a membrane to the other. Ethanolamine (2-aminoethanol, monoethanolamine) is an amino alcohol that occurs widely in living organisms as a constituent of certain types of phospholipids, such as phosphatidylethanolamine.

Identifier: GO:0034228
Synonyms: 2-aminoethanol transmembrane transporter activity; ethanolamine permease activity; monoethanolamine transmembrane transporter activity
Parent terms: is a amine transmembrane transporter activity; is a alcohol transmembrane transporter activity
Aspect: molecular function
Evidence codes: IEA electronic annotation; ISS sequence or structural similarity

Genes annotated directly (4):
- FLVCR1 (FLVCR choline and heme transporter 1): enables, IEA
- LOC509034 (heme transporter FLVCR2): enables, IEA
- SLC44A1 (solute carrier family 44 member 1): enables, IEA
- SLC44A2 (solute carrier family 44 member 2): enables, ISS
